MYB99 binding targets
Arabidopsis thaliana, Plant Cistrome DAP-seq (O'Malley et al. 2016)

Family: MYB
Product: myb domain protein 99
GEO sample: GSM1925489
Assay: DAP-seq on native, methylated leaf genomic DNA
Peaks: 1389
Target rule: peak summit from 1,000 bp upstream to 200 bp downstream of the gene start

Genes with a peak near their start (485):
4CL3, ABCB13, ABCB28, ABCG2, ABCG26, ABCG28, ACLA-2, ACLA-3, ACR6, ADT6, AER, AGL72, AGP19, AGP9, AHA10, ALKBH2, APR1, ARAC5, AS2, AT1G01570, AT1G02110, AT1G05136, AT1G06000, AT1G06002, AT1G06010,
AT1G06340, AT1G06550, AT1G06560, AT1G07220, AT1G08040, AT1G11360, AT1G11990, AT1G12451, AT1G12460, AT1G14010, AT1G14020, AT1G14130, AT1G14170, AT1G14430, AT1G16180, AT1G16350, AT1G18735, AT1G18760, AT1G19190, AT1G20680, AT1G21470, AT1G21475, AT1G21530, AT1G22410, AT1G23640,
AT1G23650, AT1G23970, AT1G25530, AT1G26815, AT1G27900, AT1G28680, AT1G28815, AT1G28820, AT1G28830, AT1G29880, AT1G30730, AT1G31710, AT1G33709, AT1G33710, AT1G34575, AT1G34640, AT1G35830, AT1G47280, AT1G47480, AT1G48400, AT1G48570, AT1G48830, AT1G50691, AT1G52490, AT1G52820,
AT1G54540, AT1G54590, AT1G54610, AT1G55210, AT1G56310, AT1G59970, AT1G62333, AT1G62981, AT1G63070, AT1G63100, AT1G65090, AT1G65720, AT1G65870, AT1G66810, AT1G66820, AT1G67700, AT1G67820, AT1G72240, AT1G72510, AT1G72740, AT1G73655, AT1G73885, AT1G74360, AT1G74460, AT1G75150,
AT1G75160, AT1G75163, AT1G75166, AT1G75180, AT1G75190, AT1G76065, AT1G76070, AT1G76550, AT1G78560, AT1G78990, AT2G01010, AT2G01023, AT2G01780, AT2G07687, AT2G07981, AT2G08986, AT2G13950, AT2G14860, AT2G18370, AT2G22890, AT2G22930, AT2G23450, AT2G23910, AT2G24310, AT2G24700,
AT2G25970, AT2G27260, AT2G28940, AT2G29040, AT2G29210, AT2G30720, AT2G30730, AT2G30850, AT2G35070, AT2G36210, AT2G36290, AT2G36295, AT2G36860, AT2G36881, AT2G38823, AT2G41040, AT2G41170, AT2G42060, AT2G43160, AT2G43720, AT2G43800, AT2G44130, AT2G44730, AT2G45290, AT2G45300,
AT2G46320, AT2G46550, AT2G47530, AT3G01980, AT3G02190, AT3G02360, AT3G02420, AT3G02880, AT3G03060, AT3G03140, AT3G04590, AT3G04780, AT3G06750, AT3G08890, AT3G09980, AT3G10116, AT3G11100, AT3G11285, AT3G13226, AT3G13228, AT3G13240, AT3G13590, AT3G14360, AT3G14380, AT3G14960,
AT3G15010, AT3G16940, AT3G19790, AT3G20898, AT3G22121, AT3G22142, AT3G22540, AT3G23460, AT3G25030, AT3G25855, AT3G27570, AT3G29630, AT3G33528, AT3G33530, AT3G41762, AT3G41768, AT3G41979, AT3G43829, AT3G44100, AT3G46870, AT3G48020, AT3G48060, AT3G48840, AT3G49060, AT3G49320,
AT3G49330, AT3G50682, AT3G50685, AT3G51230, AT3G53100, AT3G54085, AT3G58600, AT3G58610, AT3G60560, AT3G61550, AT3G61800, AT3G62180, AT3G62220, AT3G62730, AT3G62735, AT4G04480, AT4G09110, AT4G09810, AT4G10510, AT4G10820, AT4G11680, AT4G11690, AT4G13450, AT4G15820, AT4G16550,
AT4G21630, AT4G21640, AT4G22110, AT4G22470, AT4G22753, AT4G24810, AT4G25320, AT4G25707, AT4G27570, AT4G28450, AT4G28460, AT4G29970, AT4G32140, AT4G32470, AT4G33865, AT4G34540, AT4G34550, AT4G36440, AT4G36860, AT4G38080, AT4G38980, AT4G40045, AT4G40085, AT5G02140, AT5G02580,
AT5G03500, AT5G05100, AT5G07940, AT5G09655, AT5G10160, AT5G10340, AT5G11225, AT5G13720, AT5G13900, AT5G14980, AT5G14990, AT5G15790, AT5G16920, AT5G17010, AT5G19060, AT5G19440, AT5G19485, AT5G20500, AT5G23750, AT5G23890, AT5G24760, AT5G26731, AT5G27889, AT5G27890, AT5G27930,
AT5G28500, AT5G35100, AT5G38790, AT5G39410, AT5G40470, AT5G40500, AT5G42232, AT5G43930, AT5G44360, AT5G44720, AT5G46080, AT5G47250, AT5G47260, AT5G47400, AT5G47530, AT5G47700, AT5G47710, AT5G48550, AT5G48770, AT5G48780, AT5G50370, AT5G53150, AT5G53710, AT5G53720, AT5G55340,
AT5G55620, AT5G55860, AT5G56770, AT5G60060, AT5G60750, AT5G62210, AT5G64401, AT5G65300, AT5G66120, ATCAD4, ATKDSA2, ATMAP65-6, ATPMEPCRD, ATRAD17, AVP1, BCAT-1, BIO1, BPM2, C4H, CAB1, CB5-B, CBL, CCoAOMT1, cdc2cAt, CDF1,
CEL5, CER4, CHIL, chx28, CIB1, CIPK18, CKS, CLPB4, CM1, CNGC16, CP12-3, CPI1, CPK33, cPT5, CRLK1, CSA1, CSR1, CYCP1;1, CYP71A28, CYP83A1, DCP1, DET1, DFR, DHAR1, DHNAT1,
DJ1F, DRL1, EDS1, EIF4G, EMB1144, EMB2421, EMB2745, EMB3119, ERF71, EXPA10, F3H, FER, FKD1, FRS8, G18F, G6PD4, GEA6, GLB1, GLN1;4, GRF12, GSH2, GSL8, GSTF9, GSTU20, GUN1,
HB-3, HB40, HCT, HSL1, HTH, IPK1, IRX3, KAB1, KAT5, KCS10, KNAT7, KUP11, LACS9, LOS4, LPR1, LpxD2, LUG, LUP5, LysoPL2, MAC3B, MAPR3, MAT3, MEE32, MEE53, MFDX2,
MIR157d, MIR396b, MIR413, MIR835, MIR869, MMH-1, MS2, MTHFR1, MTHFR2, MYB3, MYB4, MYB84, MYB89, NDP1, NEK5, NF-YC1, NF-YC9, NTMC2T5.2, OPR2, PAL2, PBL1, PD1, PDE337, PERK5, PHO2,
PHT2;1, PLDBETA2, PMI1, PNP-A, PPa6, PROPEP3, PRP39-2, PSBP-1, PSK2, RAD52-2, RAN4, RANGAP1, REV3, RGTA1, RHA3B, RHM1, RKF2, RLP3, ROP1, RP2, RPN10, rps15ab, RTFL15, RUL1, RWA4,
RWP1, SAM1, SBP2, SCL30, scpl28, SHM4, SHS1, SMT1, SNOR108, SPL4, STO, STP12, SUS2, SWEET10, TAFII21, TBL30, TIL1, TIM23-2, TLP-3, TSBtype2, TT4, TTG2, UCC1, UCL1, ULI3,
UMAMIT36, UMAMIT37, VPS45, VPS60.1, XBAT34, YLS5, YSL7, ZAT6, ZDS, ZFP8
